# cellular homeostasis

Organism: Rattus norvegicus
Source: Gene Ontology annotations
Aspect: biological process
Further genes annotated only to more specific terms: 794
Evidence codes: IEA electronic annotation; ISO sequence orthology; ISS sequence or structural similarity

Any process involved in the maintenance of an internal steady state at the level of the cell.

Genes annotated directly (15):
- Abcg2 (ATP binding cassette subfamily G member 2): acts upstream of or within, ISO
- Aqp1 (aquaporin 1): involved in, ISS; ISO
- Ccr2 (C-C motif chemokine receptor 2): involved in, ISS; ISO
- Fbxo4 (F-box protein 4): acts upstream of or within, ISO
- Il2rg (interleukin 2 receptor subunit gamma): involved in, ISO
- Il7r (interleukin 7 receptor): involved in, IEA; ISO
- Nfe2l1 (NFE2 like bZIP transcription factor 1): acts upstream of or within, ISO | involved in, IEA
- Nfe2l2 (NFE2 like bZIP transcription factor 2): involved in, IEA
- Rhot1 (ras homolog family member T1): involved in, ISO
- Rhot2 (ras homolog family member T2): involved in, ISS; ISO
- Rnf135 (ring finger protein 135): involved in, ISO
- Serpinb1a (serpin family B member 1A): involved in, IEA; ISO
- Tns2 (tensin 2): acts upstream of or within, ISO
- Trim32 (tripartite motif-containing 32): involved in, IEA
- Txn1 (thioredoxin 1): involved in, IEA

Identifier: GO:0019725
Parent terms: is a homeostatic process
Child terms with annotated genes: cell volume homeostasis (37); ubiquitin recycling (11); cell redox homeostasis (52); muscle cell cellular homeostasis (22); intracellular chemical homeostasis (693); neuron cellular homeostasis (68)
